exocyst
Mus musculus, Gene Ontology annotations

A vesicle tethering complex peripherally associated with the plasma membrane that determines where vesicles dock and fuse. At least eight complex components are conserved between yeast and mammals.

Identifier: GO:0000145
Synonyms: exocyst complex; Sec6/8 complex
Parent terms: is a vesicle tethering complex; part of cell cortex
Aspect: cellular component
Evidence codes: IBA biological aspect of ancestor; IDA direct assay; IEA electronic annotation; ISO sequence orthology; ISS sequence or structural similarity; NAS non-traceable author statement; TAS traceable author statement

Genes annotated directly (19):
- Sh3bp1 (SH3-domain binding protein 1): colocalizes with, ISS; ISO
- Exoc8 (exocyst complex component 8): part of, NAS PMID:22420621; IEA; IBA; ISO
- Exoc1 (exocyst complex component 1): part of, NAS PMID:22420621; IEA; IBA
- Exoc6b (exocyst complex component 6B): part of, NAS PMID:22420621; IBA
- Exoc5 (exocyst complex component 5): part of, NAS PMID:22420621; TAS PMID:26040895; IBA
- Rab10 (RAB10, member RAS oncogene family): colocalizes with, ISS
- Exoc7 (exocyst complex component 7): part of, NAS PMID:22420621; IEA; IBA
- Exoc6 (exocyst complex component 6): part of, NAS PMID:22420621; IBA
- Septin2 (septin 2): part of, ISO
- Tnfaip2 (tumor necrosis factor, alpha-induced protein 2): part of, IEA; IBA
- Exoc2 (exocyst complex component 2): part of, TAS PMID:12624092; NAS PMID:22420621; IEA; IBA; 1 more
- Exoc3l4 (exocyst complex component 3-like 4): part of, IEA; IBA
- Exoc3l2 (exocyst complex component 3-like 2): part of, IEA; IBA
- Exoc3l (exocyst complex component 3-like): part of, IDA PMID:18480549; IEA; IBA
- Exoc3 (exocyst complex component 3): part of, NAS PMID:22420621; IEA; IBA
- Washc1 (WASH complex subunit 1): colocalizes with, ISO
- Grip1 (glutamate receptor interacting protein 1): part of, ISO
- Exoc4 (exocyst complex component 4): part of, NAS PMID:22420621; IEA; IBA
- Myrip (myosin VIIA and Rab interacting protein): part of, IDA PMID:17827149
